PMC3962334-pone.0088950.s001.pdf-26-EGFR EGFR
Homo sapiens, Enrichr library Rummagene kinases

Study: PMC3962334
Set type: gene sets mined from supplementary tables of open-access papers
Resource: https://rummagene.com/

Genes (16):
- CD109 (CD109 molecule)
- BMP4 (bone morphogenetic protein 4)
- OCLN (occludin)
- TPM2 (tropomyosin 2)
- RAC3 (Rac family small GTPase 3)
- FZD3 (frizzled class receptor 3)
- EGFR (epidermal growth factor receptor)
- PDGFB (platelet derived growth factor subunit B)
- CDH1 (cadherin 1)
- CLDN4 (claudin 4)
- WNT16 (Wnt family member 16)
- LAMA3 (laminin subunit alpha 3)
- RAB25 (RAB25, member RAS oncogene family)
- TJP3 (tight junction protein 3)
- BMP7 (bone morphogenetic protein 7)
- CLDN7 (claudin 7)
